Organism: Mus musculus
Source: miEAA, GO Annotations indirect mature

microRNAs (3):
- mmu-miR-15a-5p
- mmu-miR-181a-5p
- mmu-miR-301b-3p

microRNA set: basophil degranulation (GO:0002561)
